Organism: Homo sapiens
Source: DSigDB
Evidence: text mining of abstracts

Genes named with it (1):
- BBS9 (Bardet-Biedl syndrome 9): PMID 23700362, 23239636, 20922936, 23548675, 23497635

Compound: Fluorescamine
